Organism: Homo sapiens
Source: HGNC gene groups

Members (28):
SNAR-G2, SNAR-C3, SNAR-C4, SNAR-E, SNAR-C2, SNAR-H, SNAR-A4, SNAR-A11, SNAR-A14, SNAR-A5, SNAR-D, SNAR-I, SNAR-A6, SNAR-F, SNAR-B2, SNAR-A1, SNAR-A8, SNAR-A2, SNAR-B1, SNAR-C1, SNAR-G1, SNAR-C5, SNAR-A9, SNAR-A3, SNAR-A7,
SNAR-A10, SNAR-A13, SNAR-A12

Gene group: Small NF90 (ILF3) associated RNAs (SNAR)
References: PMID:17855395, PMID:20028844, PMID:22545241, PMID:32090359.
Identifier: HGNC group 1624
Parent terms: subgroup of Non-coding RNAs
